Relations of Homo sapiens TATDN2 in curated interaction databases, through Pathway Commons

TATDN2 interacts with BRCA1 (BioGRID) [PMID 22990118]; CCNJL (BioGRID) [PMID 26186194, 33961781]; CCT2 (BioGRID) [PMID 33961781]; EGLN3 (BioGRID) [PMID 26972000]; FBXW11 (BioGRID) [PMID 25515538]; HNRNPH1 (BioGRID) [PMID 26760575]; IL13RA2 (BioGRID) [PMID 33961781]; ISCA1 (BioGRID) [PMID 33961781]; MOV10 (BioGRID) [PMID 22658674]; MRPL4 (BioGRID) [PMID 26186194]; NAGK (BioGRID) [PMID 33961781]; NXF1 (BioGRID) [PMID 22658674]; PLAUR (IntAct/BioGRID) [PMID 26186194, 28514442, 33961781]; SPACA1 (IntAct/BioGRID) [PMID 26186194, 28514442, 33961781]; TNIK (IntAct) [PMID 31413325]; VIRMA (BioGRID) [PMID 29507755].